Parathyroid hormone measurement
Homo sapiens, DisGeNET, all sources

UMLS: C0202159
Class: Laboratory Procedure

Score 0.1 to 0.3 (10):
- RDX (radixin)
- RGS14 (regulator of G protein signaling 14)
- CLDN14 (claudin 14)
- FKBP8 (FKBP prolyl isomerase 8)
- RIN2 (Ras and Rab interactor 2)
- DPP10 (dipeptidyl peptidase like 10)
- ZC3H12C (zinc finger CCCH-type containing 12C)
- IFFO2 (intermediate filament family orphan 2)
- RASGEF1B (RasGEF domain family member 1B)
- CLVS1 (clavesin 1)
